# ZNF383 (zinc finger protein 383)

Organism: Homo sapiens
Source: ChEA3 tissue library, liver
Content: genes co-expressed with the factor in samples of this tissue

Co-expressed genes (300):
ATCAY, ZNF891, AC156455.2, SVOP, RP11-58E21.1, KIAA2012, HLA-L, CFAP92, NANOG, RP11-551L14.4, LRRC74B, RP11-252A24.2, EFCAB11, C2orf92, TSPAN10, NMNAT1, ZNF345, AC025335.1, ZNF969P, HMGN2P46, SLC71A3P, LASP1NB, PIGBOS1, ZNF793, DISP2,
ZNF766, CHST6, ZNF19, UBE2Q2P1, CA5B, AC129778.2, GTF2IP7, POLR1HASP, LRP2BP, CTD-2026D20.3, RPL23AP87, RP11-52B19.10, ADAMTS7P4, FAM74A4, SENP8, TMEM191C, GUSBP2, ADIPOQ, DNAAF4, ZNF718, IFT38, DNAL1, CCDC200, UHRF2P1, INSL6,
IQCC, TMEM258, CH17-472G23.2, RP11-260N14.1, FAM153CP, USP3, CD99P1, METTL6, UBE2Q2P2, RPL23AP53, MAPKAPK5, RPL13AP6, RP11-33B1.1, AC093642.5, SPECC1L-ADORA2A, ACOT11, KIF27, SLC26A8, IQANK1, PARGP1, SEPTIN7P6, SLC25A51, ZNF774, SUGT1, TSGA13,
MDS2, CTD-2311M21.2, RP11-586D19.1, NBPF5P, LINC00674, SPDYE1, ZNF101, C10orf143, SUGT1P3, GOLM2, ANKRD20A5P, KCNIP2, TMEM231, RP3-449O17.1, KRT18P7, RP11-153M7.3, FAM221A, RPS4XP16, SCG3, SEPTIN7P2, TLCD3B, WASHC2EP, RPL23AP57, SCIMP, CCDC32,
PTMAP2, CWC15, SYNJ2BP-COX16, RPL23AP18, CHRNA5, HMGN2P35, FAM187B2P, RBBP4P1, RP11-381O7.3, RP11-308D16.2, BCAS4, KRT18P31, ANKRD7, CTD-3105H18.18, ZC3H12B, OAZ3, PPP1R2P1, LRRC74BNL, RP11-206L10.8, SLC25A24P1, BRI3BP, CASP8AP2, CC2D2B, RPL23AP1, RP5-1063M23.3,
VMA12, RP11-353N4.5, NPM1P23, TAOK1, AC004381.8, DLEU1, ARMH4, ZNF829, GNRHR, RP11-849H4.2, RPL23AP51, FBXO24, CEP164P1, CROCCP3, SNUPN, BMS1P2, RP3-454G6.2, ANKRD20A17P, RSU1P2, GJA9, BMS1P4, XX-CR54.1, CHRNB2, ADAT1, DNM1P51,
RPL23AP65, C3orf86P, DCP1A, RP1-283E3.4, RPL13P6, XKR5, TRGV2, ZNF267, RP11-212P7.1, BP-2189O9.2, AC092798.2, RPS10P16, UCHL3, RP11-458D21.5, BRD3OS, ZC3H6, SMAD1, TPTE2P6, NKAPP1, XXBAC-BPG32J3.20, CTD-2521M24.4, RP11-553K23.2, ZNF583, WTIP, PRR34,
ZNF785, RP11-264F23.1, RP11-726G1.1, RP11-680E19.1, MRPS31P5, EEF1DP3, MED6, RP11-572F4.1, RP11-74C1.2, SMIM26, HNRNPA1P62, CSNK1G1, HNRNPCP2, HAPSTR1, BMS1P1, EFCAB3, Z97634.3, CTD-2547E10.6, RP1-37E16.12, RP11-478C6.2, RP11-343C2.9, ANKRD18DP, SRGAP3, RP11-343C2.7, PDXDC2P,
RRN3P2, FER1L5, LMLN, CCPG1, DTWD1, RGS9, LRTM3, ANTXRLP1, ERVK3-1, BP-2171C21.2, MRPL35P3, RP11-98L12.2, RP11-382B18.5, ZNF154, ADAM20P1, PPP1R2, CFAP99, DFFB, EIF4ENIF1, RP11-643G16.4, RPL23AP34, SCAMP1, ZNF382, VSTM2A, TRGV3,
NFATC3, YTHDF3, ABHD16A, RP5-1065J22.4, DUSP19, ST3GAL1P1, HMGN2P28, RP11-403I13.4, COX7BP2, PKD1L3, KRT18P57, ALG10, RP5-937E21.8, CLCP1, SPINK7, RP11-25H11.1, FAM91A3P, OFD1P6Y, RPL23AP52, FAM161B, AL365273.1, VDAC1P8, AC016582.2, RP11-157L3.6, CHFR,
FAM184B, RP11-100G15.12, GPR37L1, RP11-330M2.4, ULK4P2, CCDC179, RP13-210D15.4, UBXN8, RP11-73B2.6, HSFY2, EMG1, ZNF529, OR5AK2, RP11-686G8.1, FAM25A, GPR79P, RP11-84A14.6, TSTD3P, SUGT1P1, RBBP4P2, HMGN2P27, RP11-741G21.1, PCBP2P1, HCG22, BMS1P21,
ADRB3, TEX12, KRT8P46, RP11-43F13.1, AC130709.1, XX-FW81066F1.2, UBE2L2, ULK4P1, TRIM26BP, ZC3H10, API5P2, CCDC180, ASB15, TIRAP, CTD-2285G11.1, RP11-214K3.25, H3P4, HNRNPA1P7, PFN1P3, AC005779.2, OR5AK1P, PSPC1P1, PPP1R2P2, NR2E3, RP11-128B16.5
